microRNA set: Col4a2
Species: Mus musculus
Database: miEAA, miRTarBase mature

microRNAs (6):
mmu-miR-9-5p mmu-let-7b-5p mmu-miR-541-5p mmu-miR-29a-3p mmu-miR-17-5p mmu-miR-29b-3p
